GO term: negative regulation of protein secretion
Species: Drosophila melanogaster
Database: Gene Ontology annotations
Description: Any process that stops, prevents, or reduces the frequency, rate or extent of the controlled release of a protein from a cell.
Identifier: GO:0050709
Synonyms: down regulation of protein secretion; down-regulation of protein secretion; downregulation of protein secretion
Parent terms: is a regulation of protein secretion; is a negative regulation of protein transport; is a negative regulation of secretion by cell
Regulates: negatively regulates protein secretion
Child terms with annotated genes: negative regulation of insulin secretion (1); negative regulation of Wnt protein secretion (1)
Aspect: biological process
Evidence codes: IMP mutant phenotype; ISS sequence or structural similarity

Genes annotated directly (2):
- Erk7 (Extracellularly regulated kinase 7): involved in, IMP PMID:21847093
- Fam92 (Fam92): involved in, ISS

Further genes annotated to more specific terms (2):
- GABA-B-R2 (metabotropic GABA-B receptor subtype 2)
- mir-8 (mir-8 stem loop)
